Organism: Mus musculus (genes given as human orthologs)
Source: Harmonizome dataset MPO Gene-Phenotype Associations
Set type: phenotype
Association: gene-phenotype associations from phenotyping studies of knockout mice
Measurement: association by various assays depending on phenotype

Genes (54):
ATOH1 LMX1A LOC102723475 ILDR1 SCN8A MKKS GJB6 POU4F3 USH1G MCPH1 ATP2B2 SIX1 MIR96 SOX2 FGFR1 TRAM2 SPNS2 OTOG KCNQ1 MYO7A POU3F4 SRRM4 ISL1 EMX2 WHRN
SUN1 CASP3 PTPRQ TFAP2A KLC2 MYO6 SALL4 CDH23 FOXI1 TGIF1 KCNJ10 MYO15A FGF3 TMC1 SLC12A7 SLC26A4 MITF SLC12A2 ATP6V0A4 RND3 MYSM1 USH1C RDX GFI1 FBXO11
CACNA1D SLC25A21 OTOF ESPN

Set: abnormal pinna reflex
anomaly in the response to an auditory stimulus by a characteristic ear twitch (Mammalian Phenotype Ontology, MP_0001485)
Link: http://www.informatics.jax.org/searches/Phat.cgi?id=MP:0001485
